Halperin-Birk syndrome
Caenorhabditis elegans, Alliance of Genome Resources disease annotations

A syndrome characterized by structural brain defects, spastic quadriplegia with multiple contractures, profound developmental delay, seizures, dysmorphism, cataract, and optic nerve atrophy that has material basis in homozygous mutation in the SEC31A gene on chromosome 4q21.22.

Identifier: DOID:0070539
Synonyms: HLBKS; NEDSOSB; neurodevelopmental disorder with spastic quadriplegia, optic atrophy, seizures, and structural brain anomalies; SEC31A-RELATED CONDITION
Parent terms: is a autosomal recessive disease; is a spastic quadriplegic cerebral palsy; is a epilepsy; is a syndrome; is a optic atrophy; is a Neurodevelopmental Disorders
Evidence codes: IEA electronic annotation

Associated genes (1):
- sec-31 (WD_REPEATS_REGION domain-containing protein): implicated via orthology, IEA based on SEC31A (Hsa), Sec31 (Dme)
